G protein-coupled chemorepellent receptor signaling pathway
Dictyostelium discoideum, Gene Ontology annotations

A G protein-coupled receptor signaling pathway initiated by a chemorepellent binding to its receptor on the surface of a target cell, and ending with the regulation of a downstream cellular process, e.g. cytoskeleton reorganization.

Identifier: GO:0140986
Parent terms: is a G protein-coupled receptor signaling pathway
Aspect: biological process
Evidence codes: HMP high-throughput mutant phenotype; IDA direct assay; IEA electronic annotation; IGI genetic interaction; IMP mutant phenotype

Genes annotated directly (40):
- arcD (actin related protein 2/3 complex, 20 kDa subunit): acts upstream of or within, HMP PMID:35622529
- cfaD (cathepsin L-like proteinase): acts upstream of or within, IDA PMID:22711818
- cnrN (C2 tensin-type domain-containing protein): involved in, IMP (has input aprA) PMID:23555023; IEA
- cutc (hypothetical protein): acts upstream of or within, HMP PMID:35622529
- DDB_G0270016 (hypothetical protein): acts upstream of or within, HMP PMID:35622529
- DDB_G0273285 (hypothetical protein): acts upstream of or within, HMP PMID:35622529
- DDB_G0273795 (hypothetical protein): acts upstream of or within, HMP PMID:35622529
- DDB_G0281723 (WH2 domain-containing protein): acts upstream of or within, HMP PMID:35622529
- DDB_G0284321 (RNA recognition motif-containing protein RRM): acts upstream of or within, HMP PMID:35622529
- DDB_G0286947 (hypothetical protein): acts upstream of or within, HMP PMID:35622529
- DDB_G0287723 (hypothetical protein): acts upstream of or within, HMP PMID:35622529
- DDB_G0288147 (PKC domain-containing protein, PE/DAG binding): acts upstream of or within, IMP PMID:30462573
- DDB_G0292412 (cation transporter): acts upstream of or within, HMP PMID:35622529
- DDB_G0293176 (hypothetical protein): acts upstream of or within, HMP PMID:35622529
- erkA (ERK subfamily protein kinase): involved in, IMP PMID:30462573; IMP (negatively regulates activation of GTPase activity) PMID:34788129
- GP138B (cell surface glycoprotein gp138): acts upstream of or within, HMP PMID:35622529
- gpaH (G-protein subunit alpha 8): involved in, IDA PMID:22711818; IMP (negatively regulates activation of GTPase activity) PMID:34788129
- gpbA (G protein b): involved in, IMP (part of activation of GTPase activity) PMID:34788129
- grlB (G-protein-coupled receptor family 3 protein 2): involved in, IMP PMID:29440579
- grlH (G-protein-coupled receptor family 3 protein 8): involved in, IMP PMID:29440579; IMP (negatively regulates activation of GTPase activity) PMID:34788129
- iplA (Ca2+ channel): acts upstream of or within, IMP PMID:30462573
- lst8 (WD40 repeat-containing protein): acts upstream of or within, IMP PMID:30462573
- pakD (PAKA subfamily protein kinase): acts upstream of or within, IMP PMID:30462573 | involved in, IMP PMID:24797076; IMP (negatively regulates activation of GTPase activity) PMID:34788129
- piaA (cytosolic regulator of adenylate cyclase): acts upstream of or within, IMP PMID:30462573
- pikH (Phosphatidylinositol 3-kinase): acts upstream of or within, HMP PMID:35622529
- PIPkinA (ankyrin repeat-containing protein): acts upstream of or within, HMP PMID:35622529
- pkaC (PKA family protein kinase): acts upstream of or within, IMP PMID:30462573
- pkbA (AKT family protein kinase): involved in, IMP (part of activation of GTPase activity) PMID:34788129
- plaA (calcium-independent PLA2): acts upstream of or within, IMP PMID:30462573
- pten (3-phosphatidylinositol 3-phosphatase): acts upstream of or within, IMP PMID:30462573 | involved in, IEA
- qkgA-1 (ROCO family protein kinase): involved in, IDA PMID:22711818
- qkgA-2 (ROCO family protein kinase): involved in, IDA PMID:22711818
- racC (Rho GTPase): involved in, IMP PMID:30462573
- rasC (Ras GTPase): involved in, IGI with rasG PMID:30462573
- rasG (Ras GTPase): acts upstream of or within, IGI with rasC PMID:30462573 | involved in, IMP PMID:34788129
- rblA (Rb-like protein): involved in, IMP (has input aprA) PMID:24390142
- scrA (hypothetical protein): acts upstream of or within, IMP PMID:30462573
- sort1 (PDZ domain-containing protein): acts upstream of or within, HMP PMID:35622529
- tgrB1 (IPT/TIG domain-containing protein): acts upstream of or within, HMP PMID:35622529
- xpo6 (exportin 6): acts upstream of or within, HMP PMID:35622529
